Organism: Mus musculus
Source: miEAA, GO Annotations indirect mature

microRNAs (19):
- mmu-miR-706
- mmu-miR-673-5p
- mmu-miR-3086-3p
- mmu-miR-1192
- mmu-miR-3473c
- mmu-miR-665-3p
- mmu-miR-214-3p
- mmu-miR-27a-3p
- mmu-miR-33-5p
- mmu-miR-758-3p
- mmu-miR-29a-3p
- mmu-miR-10a-5p
- mmu-miR-10b-5p
- mmu-miR-27b-3p
- mmu-miR-122-5p
- mmu-miR-339-5p
- mmu-miR-761
- mmu-miR-15a-5p
- mmu-miR-495-3p

microRNA set: lymphocyte chemotaxis (GO:0048247)
